Organism: Homo sapiens
Source: Human Protein Atlas (part 2 of 2)

Genes, continued:
CCDC163, LURAP1, TBC1D32, UTP14A, ZNF276, PIGN, GAGE12B, NKPD1, UBE2G1, ENTPD8, OTUB1, NCAM1, CD164L2, SLC30A3, BZW2, ZNF397, TRAPPC8, CIB3, NFATC4, PCDH19, APOL6, BLVRB, GSTT2B, TKFC, H2BC3,
AHCYL2, CYB5B, SARS1, KRABD5, SPRR4, MICAL3, BBS9, SZRD1, ENO3, WASHC2A, EPHA3, SAE1, BAIAP2L1, STING1, SKIL, RYR2, ANKRD55, SPATA24, TENT5A, OTUD4, TRIM56, GAREM2, POLR2A, FOXS1, AK9,
RAB41, PLEKHG3, ZNF44, TTC28, DAAM1, KCNA6, RIGI, POLR1B, ZBTB33, RAB27B, PREP, PLCB2, SACK1D, DDX6, MAPK15, ADCY8, MS4A15, NCOA1, PYCR3, TBXAS1, P3H2, CIROZ, RAP1GAP2, RPEL1, PRTN3,
SND1, ABCF3, AKAP11, CCT7, NECAP1, GNB1L, CYP3A7, TPD52L2, PEAK3, PACSIN3, CLIC2, NR2C1, AMY2B, AP5S1, LGALS9C, KRT86, MAP2, TDRKH, SIX5, TREML1, ERMN, REG3A, DNAJB6, ELP2, LRRC18,
KLC1, IGDCC4, ASB14, ALDOC, LETM2, FHL1, STX8, ZSWIM6, CHKB, LSM12, WWTR1, ABHD14B, PRPF40B, RPL23, NEURL1B, GYPA, ABTB1, CTU1, WNK1, APPL2, CARD14, TMEM168, CDC42BPA, SRSF1, SULT2B1,
PPID, OSGIN1, GP5, OSBP2, DNAJC25, ZSCAN18, WWC3, SLC8A3, WNK2, WARS1, YARS1, MAK, PISD, SPART, PCDH17, WIPI1, ARHGAP1, NIPBL, PSMC1, SHISA3, HDAC10, ARL13A, TMEM120B, PRR15L, ERVV-2,
PLAA, ZFYVE9, CCDC6, DDX51, DOCK5, DNAJC13, METTL27, MSTO1, KIAA0753, PSMD2, BAG3, LPIN3, DYNLT1, SHB, ACSBG2, PLEK2, PLAAT1, NARS2, NIP7, GPR142, CYTH2, LIMK1, WDR7, COL21A1, CA7,
IMP3, PLA2G4C, JAZF1, IGF2BP1, PTAR1, IFRD1, FES, PHLDB3, ADH1A, COPRS, UBASH3A, MTMR7, METTL3, PLCXD1, METAP1, DGKD, RBM4, RBM4B, CD48, TTPAL, RO60, DCDC2, IL17RA, WHAMM, USH1G,
AKAP17A, CD2BP2, PDZK1IP1, CTNNBIP1, STK38L, EEF2, HMGN3, GAGE10, CAST, FAM114A1, NBEA, TSC2, CHP2, RPL8, MASP1, RPTOR, SAXO4, LPXN, BATF3, CDK11A, THRA, ARHGAP40, AGO4, GPR34, RMDN2,
PGGHG, RCOR3, UBA5, PTK6, CARF, PICK1, KIAA0408, VEPH1, SORCS2, ZNF496, UNC45A, PAIP2B, SIRT2, PDP1, AURKA, SEPTIN11, RAPGEF3, BEND5, UCK2, TUT7, SRGAP1, TM4SF4, DNM1L, KHDC1L, TAGLN,
HABP4, RESF1, NAA60, PHACTR4, BIN1, STAMBP, ARHGAP17, RPGR, ZNF770, SLC6A6, DUSP8, YAE1, ALDH3A1, B2M, EIF1AY, NBPF26, PRKCZ, SAMD9L, FAM110B, EEIG1, ARID5B, RPL37A, CYGB, SLC66A3, MID1,
RITA1, NDOR1, LRRC14, MTCL3, PDE4D, STAT6, WDR12, FNIP2, RABEP1, SOCS4, STIP1, SLC38A5, SACK1E, TRPM7, NAXE, GNE, SYNRG, OVOL2, PYCARD, BANK1, UBE2L6, DIAPH1, ZNF354A, HSPB8, NBPF3,
PRM1, UBL4A, RAPGEF2, EFTUD2, TASOR2, SSU72, ZFYVE16, TIAL1, AHNAK2, FBRSL1, ALG5, ALPK2, PJA2, NKIRAS1, YOD1, LBHD1, CPNE4, GOLGA8A, GABRA5, OLFML2B, XPO6, TNIP3, ZFP69B, IFI35, ASTN2,
PRKAR2B, MAP3K21, NAPB, RNASEH2A, CBFB, DENND1B, TNFAIP2, RGS16, RPL10, ANKMY2, CDK17, TMEM217, ZNF250, BLID, PLK4, PRKRA, STAT1, S100B, DIMT1, NACAD, TSGA13, RPS24, AMY2A, NCKAP5, BAG1,
SHFL, PLPBP, ZNF410, RPL4, HSPA1B, EFCAB14, PCDHGA10, ERVV-1, TRAFD1, ASS1, ZNF500, SCARB2, SRSF5, PRKRIP1, BCAR3, STXBP5, TMEM126A, TOB2, ENSG00000256500, DCAF16, PRKD3, IBTK, SCHIP1, LRRN3, SQSTM1,
PFDN2, WIPF1, GSDMB, PIP4K2A, TRADD, RPGRIP1L, NXNL2, CDK5RAP3, ERICH1, SNIP1, VTA1, CCNT1, TBX3, EIF3I, NTN1, ZNF304, IPPK, WDFY3, SCEL, CNOT1, COTL1, RPS20, DICER1, QPCT, HSPBP1,
HSD17B1, CPLANE2, DCTPP1, PDGFRA, DDAH1, C17orf75, ATP6V1H, TRMT1, PCDHGC5, AP1B1, ENTPD3, VBP1, PHPT1, GSDMA, TIGAR, PRMT2, ELP6, TRDN, FOXO4, AKR7A2, PNPLA7, DPH2, RABEP2, TPPP, GNA13,
KIF5C, ZBTB2, ZNF772, TRIM65, FABP1, RPS26, LLGL2, IKZF2, ATP6V0A1, PRUNE2, SCYL1, PIM2, PLS3, PFKP, TNNT1, BTF3L4, GNAI3, MBD3L2B, FLNA, SMYD4, MMP14, SNUPN, YTHDF2, ADSL, TLE3,
NADK, LDHA, CSNK1A1L, SSH1, MEOX1, KATNB1, TXNDC11, AHCY, CTIF, TMEM41A, SWSAP1, PRKAR2A, NCAPH, KIF14, KPNA5, RAB34, RBP1, MAP3K11, MFSD1, MMP10, TAMM41, CLPX, ATP8B1, STOM, MB21D2,
CHMP7, ALDH7A1, ALDH1A1, AKNAD1, RABGEF1, NFATC3, VPS28, MYH9, ALOX15B, TACC3, ING1, SCGN, NR2F1, ACAT2, STAT5A, DXO, GSTM2, HIF3A, EFCC1, SPATA21, XRN1, EPHB1, CCDC190, SDCBP2, MAGED2,
MARCHF2, PHKA1, MMP15, ZNF117, EXO5, GFUS, RAD54L2, NADSYN1, NLRC5, KCTD14, ETAA1, FAAH, SIGIRR, TULP2, TCHP, LHX6, MMAA, NEXMIF, IRAK1, CDAN1, PRR23E, RAB13, MICAL2, NPPB, C1orf74,
PANK4, RUNDC3B, PLVAP, GAL3ST4, JPT2, TOMM34, BCDIN3D, TREH, ESRRB, MSANTD4, CCDC9, TLCD5, HDAC6, PAPOLG, WDR4, KIF18B, CBR1, ANXA11, RP9, ELP1, TOLLIP, ARHGAP11A, ABCF2-H2BK1, TXNL4A, EREG,
SLC38A3, SLC24A3, P3H3, SELENOM, XIAP, TMEM132C, FMO4, LTAP1, ZDHHC1, ZNF195, ELAVL1, C8orf76, COPG1, CD163L1, DUS3L, NSD1, CACNA1E, SCML2, ME1, IRF9, CTPS2, ANKS1A, OXSR1, CAMTA1, EIF2AK3,
TALDO1, C3orf70, CCDC27, SSC5D, DGAT2, ERN2, RPL35, CCHCR1, FOXN3, ANXA9, SCARF2, BABAM2, DYNC1LI2, ELL, ERAP1, PIP4K2C, ENSG00000284057, CAMSAP1, TRIM36, PIP5K1A, CEP19, IFT57, ZSWIM3, FUZ, SC5D,
ARF6, USP32, OSCAR, ZNF79, RNF123, PEBP1, PGAP3, PCDHGA3, KRT75, GOLPH3L, NFKBIA, PPP2R2D, TSC22D4, ARHGAP26, EIF2B3, PRPSAP2, C12orf71, PCDHGA11, FKBP1C, LDHB, TRIM29, C17orf58, LPIN1, ZNF395, ACIN1,
SH3D19, CLMN, SNAP47, TASL, FHIP1A, SLC22A16, GRB2, PIH1D1, IL37, ENSG00000285625, KCMF1, TNFRSF11A, HOXD10, CD109, SYNGR1, ENO4, RIPOR1, RPS29, USP7, HLCS, EEF1AKMT2, COMMD8, NEMF, GPX2, ATG16L1,
PHLDB1, QARS1, EEF1AKMT1, VRK1, CPLANE1, EIF4A3, MLLT11, FNBP1L, TANGO6, BCAS4, IPO7, EIF4H, CFAP126, DRC5, DEK, KRT7, SLC7A5, APOBEC3F, ZNF793, PRKN, UBE2L5, CAMSAP2, HOXC11, KMT2A, ARB2A,
PPTC7, LAMB2, UBXN11, DLG4, FXYD6, ETNK1, ADNP2, ABCA12, GLTP, CCDC9B, FAM43B, NIM1K, POPDC3, HGS, CLEC5A, KIF21B, SLC36A4, B9D1, GPRASP3, CNNM1, RUFY3, FAM174A, COL12A1, STOML2, SRP68,
ATP8A1, CLEC1A, TXLNA, DONSON, MIEN1, CFAP54, CNOT6L, ZIC4, BLOC1S4, CASZ1, ATF5, ATOH1, TSPY8, NTMT1, ZNF662, DIS3, TMEM222, THAP11, CPTP, LIAT1, DYNC1H1, WDR83, GLT1D1, CYB5R1, SUCO,
LSG1, PLA2G4D, SERPINB8, PLEKHA4, CSK, NEUROD4, PSMD4, FAM171B, ZSCAN31, FBXO34, ETS2, ORAI3, LNX2, S100A8, ADIRF, ANKRD37, DBNDD2, MRPL50, DGLUCY, SEMA5B, UAP1L1, KHDC1, ANKRD27, THOC7, HOMER3,
PAK2, PPP3CC, KIF1A, LRSAM1, ZSCAN12, INO80, IQCK, NPEPL1, PGAM2, CDK14, MRNIP, TNIK, ODAM, ABCA13, NT5DC3, RANBP9, PEG10, ERFL, PLA2G4E, GET4, PBK, PRR12, IFIT3, KLF9, RPN1,
ZNF575, NME7, PPP3R2, SNX29, PTPN7, SEC31B, LACTB, MIGA2, KMT5A, TSC22D3, CTSH, STRIP2, SMAD2, TBP, CCDC184, STRN3, CCNE1, SLC25A43, MAP1A, DUX4, TPD52L1, PRTFDC1, CDK7, MINDY4, EEFSEC,
KCTD21, GSTP1, OTULINL, FTO, OLFM1, ACOT11, AP1M1, RNF148, SNX9, TBC1D8B, IRF3, EYS, SAMD15, CCT4, GARS1, OLA1, RASGRP4, PDZD9, HIP1R, PHTF2, USP29, OCM, PRR35, UBE2D3, ZNF800,
AKAP3, BNIPL, SPIN4, RFLNB, IRS2, ARHGAP4, IPO5, MAGED1, AFTPH, YWHAQ, ARHGEF3, HOXB7, ANXA6, PTER, PROSER1, TPD52, USP2, MDH1, NBEAL1, COX19, LONP1, FMNL2, PLEKHH2, FEM1A, NSF,
GARIN1B, EDRF1, NUF2, HAPLN3, KLHL32, GRAMD2A, FAM124A, ARMC8, STAU2, TNPO1, RBM38, IRF6, RPS15, ZNF488, SUGT1, LIN28A, RASGRP3, TMX2, ETV3, VPS11, AARSD1, SWI5, CCDC106, RAB23, BFSP2,
ST13, CCDC121, INTS15, IRS1, KARS1, HOXC6, GSPT2, PRR23A, IGSF3, AKAP12, PPP3R1, IL1A, LRP1, PTPN1, SDHAF2, CCNC, SMG9, PARP4, ADGRG2, XPO4, LRRFIP1, SEC14L4, RHOXF1, PAIP1, INTS10,
NPTXR, EIF4A1, NRBP2, BID, GTSE1, PIK3C2A, MCTS1, TMEM245, VGLL3, RANBP17, MIIP, HMMR, NOB1, EEF1A1, CEP55, MYLK3, CCT2, KCNJ12, LUZP1, OSBP, PLA2R1, COL28A1, ELMO2, LIN28B, DYNC1I2,
SMAP2, RNF126, C1orf21, NUBP1, ANO6, CD81, NISCH, HARBI1, ITPRID2, TRIM39, CCDC15, MAPK13, UBAC2, CELA3A, NUMB, APOBEC3G, ABCC8, HOMEZ, NMBR, TMEM161A, PTTG2, ZNF541, PCDHGB7, DYNLL1, ABHD13,
BAZ2B, CRMP1, GSDME, TIPE3, CDC6, UCHL3, RDH13, THBD, RASAL1, PSMB10, KLF4, OTUD1, LYPLAL1, NCS1, CGAS, RUMY4, ELOVL3, SNCG, RETREG2, MAOA, ZW10, FOXM1, MNS1, PIN1, FBXL22,
SETDB2, TTF2, LGALS9B, GAGE1, IL1R1, RC3H1, ENO2, ACBD6, KIF3A, RASSF3, PIH1D2, SH2D7, PSME1, TOMM40, TTC9C, ACVR2A, NABP1, KRT23, SLC25A20, WWP1, MAP2K1, MROH2A, MAP3K10, DNAJB1, SENP2,
PRKCE, NR1H3, PARP11, RAC1, CDKN2A, SESN2, HGH1, PIK3CA, SVIL, RNF187, EFR3A, FOXP3, CNPY2, PIRT, NCF4, FUBP3, ENOX2, EPS15, ARHGDIB, BEX2, RPUSD1, UBA6, NBPF9, ZNF114, PTGDR,
TRMT10A, ISYNA1, CEP63, IGFL4, CAND2, PNPO, TLN2, PCYT2, MUC20, CACNG6, UBC, GEMIN8, NFKBIB, LTN1, CDK19, GAS6, SERPINB3, TNIP2, PROSER2, GCKR, ARMCX3, SH2B2, EXOC3, PSMC2, NQO2,
ZBTB41, PABPC1, DNAH12, AP1M2, FAM151B, PKHD1, PSPH, ABRAXAS2, CNKSR3, CCDC183, RAB11B, VSIG1, MAPK1, PCBP1, BCAP29, CAMKK2, PALLD, BEX1, NEK1, IGKC, DIP2C, TRIM60, PAQR7, ANKRD36C, IP6K1,
CNBD2, LRRC73, CAPNS1, PLPP6, ERICH4, GCC1, PTPRR, UBE3A, TRO, EIF3E, CADM4, RSPH10B, CTC1, PIM1, CDK2AP1, CHAC2, R3HDM1, DNPH1, HAL, GLI1, NUFIP2, NPHP3, IFT74, USP16, ENSG00000284776,
GAGE12J, MROH1, PTK2B, HBS1L, MAPK1IP1L, CACNA1G, DENR, TTC21B, SAMD9, BOLA3, PTPRQ, RIT2, USP8, FAAP100, ATG3, UBTD1, FEZ2, FOCAD, LRRCC1, GSTA2, HDAC11, AARS1, RILPL1, TSPYL6, ACTR6,
UBE2D2, RBMS2, BLTP3A, SH3PXD2A, MSL2, ENSG00000273217, MCM3AP, RPS6KB2, RRP8, SH3PXD2B, RPL26L1, MAPK11, FKBP1A, BTBD19, KIF5B, DLGAP1, NMI, GMFB, LST1, FAM161A, PCDHGB5, IRX3, ARL2BP, CCDC50, CYTH3,
CRY2, FAM163B, NAB2, GCLM, DPP9, ASNSD1, CRYGC, STRADB, ARHGAP23, SAMTOR, ZUP1, BCR, PPIL4, ANKRD46, RGS4, ARHGEF33, EEF1AKMT4-ECE2, SLC44A5, UNC119B, CDK5RAP2, NBPF1, KLC3, PCDHGB4, VCF1, SMIM26,
PARK7, FKBP3, LRCH4, RPS25, SESN3, PRRC2B, APOA1, STK40, INPP5J, CTTNBP2, RAB3C, TRIM5, TTC12, RPP30, KLC4, PRXL2B, GRINA, DPH3, MEF2A, GTF2IRD1, LARP1, ELP5, TPP2, RBM44, IGKV3-7,
PFDN5, ATG4B, MRI1, LACTB2, CYTH4, FKBP1B, PPP1CA, AGRN, CITED1, PSMA5, UBL7, HNMT, KIDINS220, NIBAN3, EPB41L4B, FAM131C, ZNF507, ARSA, LRBA, PRMT9, RALGPS2, FBXO2, COQ10B, RNF213, TMEM108,
TMEM258, NTPCR, H2BC11, CCN4, NKAIN2, DPPA4, WDR1, CNRIP1, CDK13, SPR, RDM1, HTT, LGALS9, LMOD1, SLC28A1, PPP2R1B, PSRC1, DCAF8, H2BC17, LAS1L, PLEKHA1, IQCJ-SCHIP1, RPAP3, SKIC8, GGTA1,
LZTFL1, WIPI2, DYNC1LI1, PBOV1, CDX2, MIS18BP1, UBASH3B, KCNN3, HSPB1, PTPDC1, IPO4, HDAC5, CAPN2, RGS2, NDRG4, USP31, C1GALT1, CKAP2L, ZNF155, FBXW9, PPARGC1B, NDRG1, RPS21, THSD7B, NAA15,
PDCL3, DEPDC1B, RPL17-C18orf32, TPM1, CORO2A, PPP2R1A, ABCE1, METTL21A, DRG1, NAP1L5, GLRX, PSKH1, BAG6, PEX5, UFD1, IFTAP, MSMP, FLNC, C9orf40, NFKBIE, GSTA1, ZSCAN2, DENND4C, NDUFAF4, TSPY1,
MGAM2, ANKZF1, HERPUD1, OSGEP, KLHL14, LNP1, IVL, PSMC3, PIP5K1C, MZT2B, WBP2NL, ASZ1, LDHAL6B, UBA52, ZBTB8B, VEZT, PSKH2, XPO5, CUL9, RIMS2, DHX57, MRTFA, KANK2, RPS6KA3, SMAD6,
CBLN1, REPS1, CASP6, RPL13, CCDC97, MCM8, SLC6A7, LRRC45, GALNT18, ZNF540, INPP5D, SDE2, MAGEA11, DCTN3, MET, ARFGAP1, UBE2Q1, DYNC2LI1, SPINT1, ABHD5, ARID1B, TBC1D2, NICOL1, KLC2, ZNF622,
ANO3, C2CD5, DNAJC27, SEPTIN5, BBX, SMIM20, NPHP4, C6orf47, CBL, CDC42BPG, PEX6, GLUL, IL16, NDUFA1, SYNPO, CPPED1, VPS13D, RPS6KA4, STAT2, CCT3, SLC38A7, TRIM39-RPP21, IL18, AKT2, RUBCN,
ACYP1, MAT1A, RAD23A, RPS5, ADCK5, TRAPPC2L, TMUB2, RPL17, RAET1E, RALGAPA1, DECR1, PTH1R, DYNLL2, ATPAF2, PSAT1, ARL9, BRD7, GEMIN7, GRIPAP1, RAPGEF6, FAM186B, ALAD, PIERCE1, PPP6R2, SASH1,
CABIN1, RASSF4, USP53, TNRC18, PCDHGB2, DPF2, AIRIM, ARHGAP42, R3HDM4, PPP2R5E, GADD45B, CCNJ, TRIM8, PITPNC1, DDX53, POLR3G, EEF1E1, KAT2B, P3R3URF-PIK3R3, UMPS, MYO1D, TSPAN6, SMC1A, ENAH, ATXN7,
KIF5A, ACP1, BHMT, EPN1, NLRC3, OPA3, NDUFV2, VCP, DDX60, TMOD3, TSPY9, MESD, PIGU, MLNR, MYF6, DNAAF9, RPL21, ZFAND5, NCKAP1L, CIP2A, PARM1, VCPKMT, BAG2, DNAJC28, UNC5A,
MPST, CAD, MTSS1, AUH, EI24, PWWP3A, LSM14A, CCDC74A, ARHGEF18, DNAJB7, LHX5, AMDHD2, HEY1, SYNJ2, RPL38, SLC40A1, DCUN1D2, BMERB1, CHST3, KCNK6, KDM5A, ATF7-NPFF, GSTZ1, TACC1, WASL,
CDC20, ZNF268, DNAAF4, EED, PDCL, BABAM1, NLRP11, HSF1, PRKD2, CTCFL, GAREM1, FAM47E-STBD1, TRIM55, MYO15B, MAPK6, IQCH, GAPDH, GK5, DENND3, SGO1, CRTC3, UCP3, STIMATE-MUSTN1, USP11, CASP8,
UBQLN2, TIRAP, ALOX12, GAD1, GANC, NAA30, LATS2, BRWD1, CRELD1, KIF9, SLC12A7, RNF20, HES4, SPG11, DDHD2, CEP170B, ZNF528, COPB1, SPATA18, PRPF18, ZNF333, BIRC2, STPG4, METAP2, USP20,
POLA1, ENSG00000289258, IKZF5, NUP210L, MEIS2, CLIC1, BARX2, SMCO3, IQSEC1, GCN1, RBP7, PPM1B, POLR3K, PPP2R2A, PAK1, G3BP2, ENGASE, SMC1B, SDK1, GSTA5, BTG1, ISOC2, TXNRD3, MAGEB2, PIP5KL1,
DHPS, PIK3R3, MEST, THYN1, TRMT13, THUMPD1, LPP, EXOC6, FRAT1, ENSG00000283321, PLEKHM3, SEC14L2, THNSL1, MBIP, WASHC2C, HIF1AN, GAGE12C, TSPY3, PGGT1B, TKTL1, RNF146, ZNF76, ANKRD36B, CDC37L1, GPN3,
TBCEL, TMEM123, ILF2, PRDM13, RPL5, NARS1, CCDC18, MRAS, OTUD3, PPP2R5D, PHKG2, DENND1A, BLMH, UBAP2L, TNFSF15, TCEAL2, MCF2, INTS5, PCDHGC4, ZNF23, NHERF1, CRAT, TYMP, ASPA, AHCYL1,
RPP14, SMG8, AIFM2, TSPY10, KDR, PPM1L, STK24, RETSAT, TFIP11, UBQLN1, CELA3B, NXT2, ADRM1, H2BC14, FBXO10, LRMDA, RIMOC1, NMNAT2, LMBRD2, UNC45B, NMT2, SLC9A5, RAD23B, CDKN2D, ADH1C,
MAP2K6, TP53BP2, NMT1, TXLNG, HINT3, DCX, HID1, KPNA1, GAB3, USP5, NRIP1, EEF1B2, DHRSX, FAM169A, DNAAF3, PRKACB, SEC31A, TMEM218, CDH24, TAF4, IFI16, USH1C, SOS1, RAB24, NFU1,
BAAT, FAH, TNNI3, SLC7A6OS, CCDC68, FKBP5, PPP1CB, KRT18, AKAP5, PDE5A, SORCS1, RIC8B, PHGDH, SYMPK, PDE4B, RPL13A, GPN1, PSMF1, IRX5, MAPKAP1, NMB, VPS50, TDRD6, RUMY1, EIF5A,
FXN, MPP4, LANCL2, RGS7BP, MPHOSPH8, CERKL, TNPO3, ARHGEF9, NCOR1, JOSD1, GLMN, PKD2L2, PIK3R6, MTFR1, NGB, PCDH18, ANKH, TSG101, BTF3, TM7SF3, ZNF135, SPAG5, KCTD9, NUBP2, FAM90A27P,
ZNF208, SH2B1, VILL, UBALD1, MAP3K7, KRT34, IBSP, CRYM, STK26, GMEB2, ENSG00000286165, GDF9, MYCBP2, BACH2, ZRANB1, SPATA2L, CPNE3, NCDN, TCF4, N4BP2, PKLR, TXK, ATXN7L2, GABARAPL1, TP53INP1,
PSME3, DIDO1, ABITRAM, ARHGEF37, TOR1B, CAPN5, C7orf25, NLRC4, EYA2, DDIT4, ANXA2R, TRIM45, ARHGAP32, EIF2S2, GFOD1, OPRK1, GCA, SAMD4A, PFDN6, MEGF9, HES6, RDH8, PRNP, UBAC1, UPF3B,
POC1B, CYB5A, ZNF721, RYR1, TSEN2, PRR7, PNPLA6, SLC19A2, GRAMD1A, DOCK1, RBFOX1, PHF23, RUBCNL, STK32B, LDHD, RFX2, PPFIA1, RUMY3, STK11, BACH1, RIMBP2, TTLL5, SACK1H, SPATS2L, FOXO1,
MEN1, NRSN1, MAGEC1, CARS1, QTRT2, CSNK1G2, YWHAB, POLR2D, DNAL4, GART, STK16, AOC3, PDCD1LG2, TRMT9B, NR1H4, TET3, PANK2, CWC22, CEP89, NUDCD2, PFN3, ARK2N, ORAI2, TSPAN9, ZDHHC8,
MACIR, EPS8L2, GALNT5, OSBPL7, CDX4, MZT2A, POU2F3, C5orf58, STMN1, CAP1, CYP2B6, RELT, NUDC, CKB, MYD88, BPTF, TES, TTC38, LYSMD4, KAT6A, PPP1R37, CIAO2A, LAYN, RGP1, TGFB1I1,
CAPN10, OCA2, CNDP2, IRAK4, PIGV, NFKB2, LIX1L, PRRC2C, STRIP1, ITGAV, CCDC159, SLC7A14, TERB1, LIMS3, BNIP2, DOK4, PRUNE1, PGM5, PTCHD4, FNTA, ADK, DHX36, BICDL2, LTC4S, SKAP1,
ZDHHC16, PDE6B, ERF, NEDD9, NAA40, EFNB2, GUCY1B1, TMUB1, INHBC, CPSF7, RAP1GDS1, CEP57, METTL9, PLAG1, CAPZB, ZHX1-C8orf76, CALML5, PRDX6, ZSCAN30, ISM2, HYDIN, WASF2, CDCA7, NUP42, ARF1,
RANBP3L, CLTB, HSF2BP, TIAM2, ERMARD, P4HA3, ZNF449, NOAZFP, NFE2L1, AKR1B1, GPBP1L1, ICA1, CNOT10, TRAF4, PRPSAP1, GDI1, CIMIP6, MIF4GD, SRSF2, RPL32, SRPK2, SRRD, AANAT, STX6, C10orf90,
PRAC1, FCRLB, RPL28, BBIP1, DENND1C, SATL1, SPMIP9, FAM120B, GLYATL1, FOXC1, NR4A1, FBXO32, C3orf49, CHD5, INPP1, EIF3C, ATXN2L, RECQL5, CALML4, NCOA3, MAP3K5, ARHGEF6, TRAPPC4, BECN1, ZNF583,
RUNDC1, SHC4, TRIM7, CLEC4F, BEX4, CFAP298-TCP10L, SLC32A1, CUEDC1, GPR65, PNMA8A, AFF3, HJURP, ZNF599, LRIG1, LIMS4, PDE1C, STX17, PI4K2B, PHF20, SELL, ALG13, CIPC, MAPK12, CREB1, CCDC198,
CCDC40, RERG, CEP95, LRTM2, EIF2B1, HERC6, CCNT2, ANKRD45, CUL5, ZNF559, AKR1A1, MTFMT, CEP15, RPL10L, PPP4R3A, CFL2, ANXA4, ACTR1A, SUCLG1, BUB1B, ZNF764, AR, ELP3, STAB2, KRT31,
CCT6A, PGLYRP1, CACNA1B, NAV3, FGF13, BLTP3B, FAM47E, ODC1, STON2, TWSG1, EFHC1, ACTL8, CXorf38, FERMT2, OPTN, TTLL13, PRKCH, STOX1, KIN, ZFP30, PARP8, SYAP1, CPNE5, FAIM, DMAP1,
AMBP, MNDA, SOWAHC, DENND2D, LGALS1, SATB2, PTK7, B3GNT7, VSIG10, PPCDC, RPLP0, UBR5, KCTD15, RNF31, GSPT1, STRA8, AIF1, DRC4, EPRS1, GIMAP4, AOX1, TET2, GPR37, PKD2, USP38,
LNX1, BPNT2, CSTPP1, FAM199X, ZNF324B, POU5F1B, DUSP6, CCT6B, AMACR, HAUS6, PCM1, RPLP1, PELI1, DAD1, ADAP1, PNPLA3, DCTN2, TSPO, MIER2, ZNF408, FBXO46, KLHL7, TTC17, PPIG, G2E3,
SPC25, FDXACB1, GID4, SLC22A23, KCNJ15, CCND3, COL16A1, HSPH1, FBXO8, CNBP, IRAG1, MT-ND4L, SPMIP6, ZNF436, CITED2, RLBP1, MOGAT1, MBTD1, PSMD3, FSCN1, PCED1A, MRPS16, GAGE13, POLQ, UBE2K,
TRAF5, PDAP1, WDR31, DYRK2, PPP2R2B, NUP43, KRT33B, UNC13C, SPTB, MAP3K8, ZNF34, KRT24, ERICH5, WDR19, SEPTIN6, CCKAR, NANOS1, ERG, ARPC1A, MAGEA1, ATG13, CAMK1, SAV1, HMCN1, UBR1,
KDELR1, NPNT, CIAO3, CAPN7, ELOA2, AKR1B10, SLC4A9, GIGYF2, HYKK, EGLN1, CDR2L, CENPV, MATK, LMCD1, EFHD2, CLCN6, CEACAM7, TPTE2, CSDC2, YAP1, PTPN21, DOCK8, CHPF, IGSF1, R3HCC1,
SKAP2, SBF2, PLPPR3, TNFRSF12A, SLC4A4, TMEM35A, RPL36AL, IARS1, GRK4, CDK4, TSNAXIP1, SULT1C4, EIF5B, DNAJC18, ANKEF1, NEK5, CEBPE, WDR62, SUDS3, CUEDC2, AGTRAP, NFAT5, EIF2AK4, RRP12, TRMT2A,
CFAP97, IPO11, MAP2K7, COX6B2, CLTC, POR, FLYWCH1, SLC25A36, AAK1, ACLY, RCCD1, SURF4, GPATCH3, DOHH, SLBP, KRAS, NPR3, C1orf116, FLCN, PPP2R3C, OSBPL1A, C6orf132, GAS2, INTS11, UBB,
FHIP2A, GOLGA8B, CTBS, NR2F6, HAP1, H2BC26, PRKAR1A, MKLN1, EIF3D, CAMK1D, SERPINI1, CDC34, PEA15, BMF, TEX15, MARCKS, MTNAP1, GRB7, SEMA3C, RUSC1, MAPKAPK5, ZNF549, KPNA3, MKRN3, ZMYM2,
ARHGAP29, CSNK1E, CFLAR, CABCOCO1, ACCSL, GPHN, PI15, RPLP2, PPP3CA, DHX29, ACAA2, POU2AF3, ARFGEF1, OGA, ANAPC16, FNDC4, CALCOCO1, ARL6, RASA1, RNASEK-C17orf49, RAF1, BLTP2, USP10, EFHB, SPAG9,
C17orf100, KLF2, TARS2, RPS28, VCPIP1, GFOD2, BTBD17, KIAA1217, SEC23B, VSNL1, MTRR, POLE4, GALNT15, MAP1LC3B2, KIAA0513, MADD, NOSTRIN, LILRB3, SLC30A9, IFT81, PCDHGA8, SRGAP2B, MAP1S, CCDC66, KIF26A,
IL10RB, DCAF13, AGO1, APEH, SKIC2, SENP6, ZC3H15, CHMP2B, CARD10, HINT1, RPS27L, CRIP1, TRMT61B, KDF1, FSD1, NRF1, CSTA, ALDH9A1, ZC3HAV1L, SS18L1, ALDH1A3, S100Z, PLD3, UBE2D4, PYGL,
EDNRB, HRC, PHLPP2, PSMD13, MOB2, PDE11A, RAB7A, PLEKHA5, EOMES, MVP, CDK6, RABGAP1, TEX55, CRYAB, WDR70, USP15, ARHGAP33, AMHR2, ALDH3A2, USP4, SLC6A2, ZNF185, IFI30, GEMIN4, MAP6D1,
NBPF20, PIK3CG, DNAJA1, NUDT19, SULT1C3, RSPH10B2, RPS6KA1, SLC46A1, ZMIZ1, IDNK, RSPH3, APC2, TMEM266, RAB3GAP1, MGST2, NT5DC1, METTL8, PCMT1, ZNF487, SNX31, LXN, ITGB1BP1, C18orf54, OCM2, MINDY3,
ABHD2, IGKV3-11, ENPP5, NT5E, GCSAML, ACTN2, IGHMBP2, SH2D1A, TMEM221, LAP3, DGKE, ARHGEF17, TARS3, ZSWIM8, CCNA2, DDO, PSMD5, AKR1C4, G3BP1, MSANTD3, BCAR1, ERMAP, KNDC1, P2RX6, BORCS7,
RELB, SH3GLB1, BAALC, SPATS2, SLC39A6, TCF7L1, HOOK3, PDE8B, NNMT, DMXL2, VPS37B, CRYGS, ENSG00000289700, PLAGL2, TESMIN, H2BC4, MAP3K13, NPLOC4, LRIG3, RXRB, STXBP4, ZNF783, CEP112, KHNYN, PRKG1,
NSFL1C, CRADD, CBLB, KRT33A, PAK5, RIPOR2, FAN1, CEP70, ENSG00000255835, MSI2, PTPRZ1, TIGD4, DLST, METTL25, PFDN1, COPA, RAB8A, DYDC2, FCHO1, GRM7, DNM2, NCSTN, ATIC, ARHGEF10L, IL20RB,
AP3B1, VARS1, ACOXL, C19orf44, FARSA, RBKS, NKX1-2, ESAM, SVBP, SNX14, TMEM184B, ITPR3, IKZF3, ZNF641, HIVEP1, RAB11A, AIPL1, LONRF1, PTGIS, SERPINB4, GASK1B, CHORDC1, MYH11, CCDC134, ETV6,
PLEKHN1, MOSPD3, GBA2, SLC27A1, H1-4, HBZ, ZNF630, TRIP6, ELAVL2, OVCA2, S100A2, CYP3A4, DNAAF19, IKBKE, FKRP, VPS53, USP25, GABARAPL2, THADA, HSFY1, TEX14, MXD4, EIF4E2, NBPF10, TEX52,
C1QTNF1, RASD2, MCC, FLT1, LCA5L, SAMD8, PCNX4, RBM41, NACC1, FBXW8, POLR2C, IQSEC3, MIPOL1, METTL13, UBA1, SRGAP2C, RNASEL, IGKV3-20, CTPS1, DRGX, RTL1, MYH15, TRIM25, ACTN4, ZNF106,
ABL2, MKNK2, FTL, PHYHIPL, MFHAS1, STAT5B, HMOX2, ZNF324, RNF216, NFE2L2, SRI, GPER1, RPAP1, H2BC15, CFAP61, HOOK2, PBX3, MNX1, NAF1, PDPK1, SRGAP2, FOXP4, FBXL18, SYNDIG1L, SPEF2,
FAM131B, EPB42, FUT9, TIAM1, OR6B3, SYCP1, DCAF7, UAP1, SUSD6, BAIAP2, CHODL, NBPF6, RING1, CD79B, ANKRD34B, RAB9A, CASK, SKIC3, GLYCTK, S100A7, PKM, NAALADL1, PROX1, UROS, ADGRE2,
ARHGDIG, ATP13A3, VPS37A, SERPINB13, MAP3K6, HOXB5, RIC8A, CSNK1A1, MOV10, LYPD6, RCAN1, CFAP299, SMN2, SAMD4B, HMGCS1, PPP3CB, EIF3K, FMR1, IFIT1, FOXD4L1, C19orf67, TRIM49D2, NALCN, MYEF2, PPP1R2,
TFDP3, EPOP, PSMB9, ZWINT, APOB, RPS18, CNTLN, FAM76A, GFRA3, PITPNM1, MEAK7, FAM135A, ZC3H4, RPS10-NUDT3, MAP1LC3B, RELA, RRM1, RANBP1, ALKBH2, CRYAA, NKX3-1, UNC13D, LTV1, H2BC8, CST6,
ADCY9, PDSS1, ADD2, SHARPIN, ENSG00000285304, CRYBG1, LZTR1, DLX3, PRODH2, RILPL2, ZNF438, SIGLEC10, ZMYND15, PDZRN3, SP3, WDR45B, ARMC7, RIPK1, TCIM, VWA3B, SEC14L5, CCBE1, TWF1, RNF7, IMPDH2,
STH, TAGAP, TCERG1L, SPATA12, BRWD3, ZNF385A, AKAP10, ANKS6, RNF26, LAX1, TXN, SPDEF, RPP25L

Gene class: Cytosol (subcellular location)
